ATP Transmembrane Transporter Activity (GO:0005347)
Homo sapiens, Enrichr library GO Molecular Function 2026

Set type: genes annotated to a Gene Ontology molecular function
Resource: http://www.geneontology.org/

Genes (17):
SLC25A42 SLC17A9 ANKH SLC25A43 SLC25A24 PANX1 SLC25A41 SLC25A4 SLC25A6 SLC25A23 SLC25A25 SLC25A19 SLC35B1 SLC25A17 SLC25A16 SLC25A31 SLC25A5
